# citrate-L-glutamate ligase activity (GO:0072591)

Organism: Homo sapiens
Source: miEAA, GO Annotations indirect mature

microRNAs (26):
hsa-miR-181b-2-3p, hsa-miR-181b-3p, hsa-miR-218-5p, hsa-miR-3184-3p, hsa-miR-3691-3p, hsa-miR-3973, hsa-miR-4323, hsa-miR-4420, hsa-miR-4450, hsa-miR-4480, hsa-miR-4667-5p, hsa-miR-4700-5p, hsa-miR-4758-3p, hsa-miR-513b-5p, hsa-miR-520f-5p, hsa-miR-520g-3p, hsa-miR-520h, hsa-miR-5699-5p, hsa-miR-593-3p, hsa-miR-636, hsa-miR-653-3p, hsa-miR-6818-3p, hsa-miR-6857-5p, hsa-miR-6895-3p, hsa-miR-8066,
hsa-miR-8089
